Set: hsa-miR-370
Species: Homo sapiens
Database: Harmonizome dataset TargetScan Predicted Nonconserved microRNA Targets
Description: microRNA 370. microRNAs (miRNAs) are short (20-24 nt) non-coding RNAs that are involved in post-transcriptional regulation of gene expression in multicellular organisms by affecting both the stability and translation of mRNAs. miRNAs are transcribed by RNA polymerase II as part of capped and polyadenylated primary transcripts (pri-miRNAs) that can be either protein-coding or non-coding. The primary transcript is cleaved by the Drosha ribonuclease III enzyme to produce an approximately 70-nt stem-loop precursor miRNA (pre-miRNA), which is further cleaved by the cytoplasmic Dicer ribonuclease to generate the mature miRNA and antisense miRNA star (miRNA*) products. The mature miRNA is incorporated into a RNA-induced silencing complex (RISC), which recognizes target mRNAs through imperfect base pairing with the miRNA and most commonly results in translational inhibition or destabilization of the target mRNA. The RefSeq represents the predicted microRNA stem-loop. [provided by RefSeq, Sep 2009] (NCBI Entrez Gene Database, 442915)
Link: http://www.targetscan.org/cgi-bin/targetscan/vert_70/targetscan.cgi?mirg=hsa-miR-370
Set type: microRNA
Association: target gene-microRNA associations predicted using nonconserved miRNA seed sequences
Measurement: association by computational motif search

Genes (593):
VTA1, ACSBG2, OR12D3, ENOSF1, HSP90AB1, CCNE2, MGMT, WWP2, ASCC2, KCTD16, NDUFB4, TPO, FAM193A, PRMT2, TRIM59, SCG3, IFNAR1, PRTFDC1, FDFT1, CES3, DSTYK, SPDYE6, SPDYE1, SPDYE3, PMAIP1,
NUDT2, CASKIN1, MYO15A, TMEM192, ARMC7, KDR, SPDYE5, CNTN5, FBXO22, PLA2G5, CD84, TBC1D29P, BEX2, IL18BP, DBX2, ERVV-2, GLYATL1, FAM149B1, AMIGO2, APOBEC3F, COMMD7, SNRNP25, OSCAR, TMEM132D, ATPAF2,
CCDC69, DDHD2, BTN2A1, FNDC9, GPR119, XG, PPP4R4, KLHL3, TENM2, HSPBAP1, RASSF4, UROS, GPR107, CDCP1, PUS7, ASPSCR1, F2RL2, CTCFL, REEP5, ZNF556, SLC30A9, RRP1B, RBP1, AP5Z1, ERVV-1,
SIPA1L2, SH3D19, GINS2, SLC9A4, CD40, FAM178B, ARNT, TMEM231, SLC19A4P, FARP2, WNT9B, PLAAT2, CDC42EP4, MAGI1, EMB, EIF2B1, OPN3, PCSK6, XYLT1, CYBRD1, FRMD4B, ZNF248, NKAIN1, RP9, STXBP1,
ATRIP, CDC25B, NR4A3, RUSF1, EGLN3, FCGR3B, MYF6, ABCB11, CHP2, CCR5, TSLP, STARD8, SGCZ, RAPGEFL1, ANKS6, SLC46A1, CHST15, NPSR1, BICD2, PRMT3, DLD, ERVFRD-1, CARINH, UCN2, BAAT,
ANKMY2, EPHA10, RNF215, FTCD, CA12, SMIM3, NOL6, AP5S1, FMNL1, LIN54, BCCIP, CDC23, ATP6V0E2, SPOCK2, BEST1, RCBTB1, CSAG1, ZNF22-AS1, FGF14, UFM1, TMEM25, SNAI1, CFAP77, PBX1, PDE1C,
NMUR1, COX16, HIPK4, COL26A1, FGFR4, ITGB1BP2, RAB11FIP3, CHRNE, FAM43B, DENND5A, DEF8, LUZP1, PSTPIP2, SYNJ2BP-COX16, PARVB, PKDREJ, MPV17L2, CST5, STAT2, FCRL2, RILPL1, ZNF33A, KCNK1, N4BP2L1, VAV2,
UFD1, CNPY1, PSAP, MTMR1, MLC1, PTGES2, SPRING1, KLF1, PAQR4, ATP7B, ZBTB37, CST2, GATC, CREB3, UNC5C, GALNT9, HMGA2, CLOCK, PNPLA3, XPO4, CNGB1, PPP1R12B, NCAPH, CCDC198, RALGAPA2,
MKNK1, TENT5B, LRFN3, LRRK1, GFRA3, LAMC3, ASF1B, QTGAL, FAM219B, LMOD1, ANTXR2, SULF2, AFAP1L1, MAU2, MAP4, ALDH18A1, TRIM55, GOLGA6L9, CD36, TPM4, TRMT61A, CASQ2, SIRAL1, ZC3H13, PSMG3,
ZC2HC1C, CALHM5, SMURF1, TVP23C, EMX1, PROSER2, ETV7, CCR6, ZBTB8B, SLC12A1, VKORC1L1, USP35, ERAP2, ALDH5A1, CASKIN2, ZDHHC14, C2, C11orf16, PRKACB, ATAT1, CHRM5, HOXB13, CEACAM19, MIR1915HG, RAB36,
NCAM1, RSAD2, ZBTB7C, BATF2, AMDHD2, PDHB, MIOS, MEST, CACFD1, RRP1, GGACT, AKTIP, IL15RA, SLC11A1, AK2, TRIM14, GRM4, FXYD3, KLHDC7B, SF3B5, CDHR1, TP53TG3B, TP53TG3C, SLC2A11, PIK3CG,
ASB16, CD300A, EID1, CACNA1F, GREB1, MATR3, SCN3B, PRXL2B, DISP2, GHDC, PRPF38A, FADD, PLEKHG4B, MAP9, FUS, TREM1, PRDM9, BFAR, NEK11, RASL12, HEPACAM, FNDC7, PDCL, AMOT, RASSF1,
CCDC25, VPS26A, FBXO40, ZNF397, TFRC, CD68, MBNL1, NHP2, RETSAT, ITGAM, RPS6KB2, KAT5, LRRC8A, ARSD, MAX, CDH26, DRD5, PCSK9, APOL3, MAVS, SEZ6, TAFA4, RAVER1, PRND, RBPJL,
LSS, CRYAA, DCUN1D4, CCNJL, TNFRSF14, AJAP1, TOMM22, GSPT1, SLC27A4, DCANP1, VRTN, HSPB7, CDK20, RHOBTB2, RASGRP1, ESS2, IL5RA, BMPER, CYB5R3, ARHGEF17, BORCS6, HDX, PKP1, HM13, GBP5,
ZNF620, BMP1, G6PC2, AEN, SRGAP2, HMGCS2, IL16, APEH, RB1CC1, ATP8B4, MTMR8, DCAF5, TBXT, ANGPTL7, NKPD1, SUN1, HCN4, SNAP23, UBXN2A, UBQLN4, ATXN1, RNF180, RNF169, TGOLN2, PTPRJ,
C1QTNF8, EIF4A1, P4HA1, PPM1B, BSPH1, FKBP8, TRMT2B, C17orf78, NSL1, SYT12, FLNC, RNF170, ZNF398, SLC25A24, PNMA3, CEP112, GPD1, SZT2, TSSK1B, MED13L, TMEM203, DGKZ, IL6ST, KCNK5, STX7,
KLC2, ZGLP1, SLC39A8, NR5A1, SHROOM3, TMPRSS5, HECTD4, PIK3AP1, ABHD8, PFKL, PRLR, ICA1, CCDC9B, C14orf180, CLEC4C, RNF213, INF2, GPRASP3, FBXO25, SPAG16, SIN3A, SPATA2, AURKA, MIMS1, NDE1,
RAB7A, STK17B, TMEM229A, SIPA1L3, GPI, MIGA1, TIRAP, TRIM25, ERN1, OVOL1, RASSF8, DHX33, BPIFB4, FGF19, TEX29, QSER1, TTC5, ALAD, MAST3, CMKLR1, EXTL3, CYTH2, NFATC4, PLEKHA8, GSAP,
PIK3CA, GSS, SNRNP200, C20orf202, ZFP41, TBC1D32, WDR37, MIR646HG, SIDT1, ITGA3, ZDHHC15, SPATA2L, PTPN14, ABR, C10orf67, IL10RA, RIMS2, CANX, RNF112, ZSCAN2, ADAM8, SHE, SYNGR3, RPS6KA6, TAF9,
KRTAP4-11, BTF3L4, REST, EVC, CLIC6, CD109, F13A1, LRTM2, UEVLD, OGFOD3, SKP1, TBC1D13, NUP210, VSIG10L, FAM3A, LOC253044, IL11, KRTAP4-8, SEC14L2, TMTC1, POLDIP2, RELL1, SLC35H1, GFPT2, ZCCHC17,
AGFG1, SPRYD3, BLCAP, CCDC170, AP3M1, NFATC1, ORC4, ZNF746, SRSF11, IRX2, RTN4RL1, AKAP5, AGPAT5, PAGR1, TMEM170A, RFX2, LAMTOR5, CLCA2, PRKCE, BAP1, ATL1, DMAC1, MGAT3, ESRP1, VEGFB,
EN2, URB1, SLPI, NKTR, TMEM201, SEMA4G, B3GALT2, MUC5B, RDH12, RAB15, NDOR1, KCNK6, NEUROG1, SLC2A1, STUM, JAK2, PACS1, LIG4, SLC43A2, B3GALT1, HDLBP, TMEM119, CEP85L, CEP164, HPSE,
EXOSC9, LRRC27, GPER1, FBXO36, CD177, KCNC1, SEC22C, STMN4, TMEM86A, BHLHE41, LRIT1, POLR3D, GNAT1, SHC3, PLPBP, ABCG4, CLEC4F, SNX5, DOCK4, TTL, GSTM2, PDIA6, CD1D, H1-0, MRPL45,
TRIM44, UBXN4, SYTL3, SLX1A, SLX1B, IL20RB, KIF1B, VIPR2, XRCC5, IQSEC1, ADGRA2, ADIG, DUSP16, TRIB2, NAA40, SLC22A3, DCK, ELAC1
